PC(14:0/20:2(11Z,14Z))
Homo sapiens, Harmonizome dataset HMDB Metabolites of Enzymes

Link: http://www.hmdb.ca/metabolites/HMDB07880
Set type: metabolite
Association: protein-metabolite associations by manual literature curation
Measurement: association by literature curation

Genes (77):
- PLA2G2D (phospholipase A2 group IID)
- PNPLA6 (patatin like domain 6, lysophospholipase)
- PLD3 (phospholipase D family member 3)
- PLD1 (phospholipase D1)
- BDH1 (3-hydroxybutyrate dehydrogenase 1)
- PLA2G15 (phospholipase A2 group XV)
- PLD6 (phospholipase D family member 6)
- PLSCR1 (phospholipid scramblase 1)
- CHKA (choline kinase alpha)
- PLA2G12A (phospholipase A2 group XIIA)
- LPCAT3 (lysophosphatidylcholine acyltransferase 3)
- PITPNM2 (phosphatidylinositol transfer protein membrane associated 2)
- PLD2 (phospholipase D2)
- PLA2G4F (phospholipase A2 group IVF)
- PLB1 (phospholipase B1)
- PLA2G3 (phospholipase A2 group III)
- PLSCR5 (phospholipid scramblase family member 5)
- PCYT1B (phosphate cytidylyltransferase 1B, choline)
- PLSCR4 (phospholipid scramblase 4)
- ATP11C (ATPase phospholipid transporting 11C (ATP11C blood group))
- LCAT (lecithin-cholesterol acyltransferase)
- APOA5 (apolipoprotein A5)
- PEBP4 (phosphatidylethanolamine binding protein 4)
- PLA2G6 (phospholipase A2 group VI)
- PLA2G2A (phospholipase A2 group IIA)
- CLC (Charcot-Leyden crystal galectin)
- PEMT (phosphatidylethanolamine N-methyltransferase)
- ABCB4 (ATP binding cassette subfamily B member 4)
- ATP8B1 (ATPase phospholipid transporting 8B1)
- ATP8A2 (ATPase phospholipid transporting 8A2)
- CHPT1 (choline phosphotransferase 1)
- LPCAT1 (lysophosphatidylcholine acyltransferase 1)
- ATP11A (ATPase phospholipid transporting 11A)
- ATP8B2 (ATPase phospholipid transporting 8B2)
- PITPNM3 (PITPNM family member 3)
- SGMS2 (sphingomyelin synthase 2)
- LPCAT2 (lysophosphatidylcholine acyltransferase 2)
- PLA2G10 (phospholipase A2 group X)
- ATP10A (ATPase phospholipid transporting 10A (putative))
- PCTP (phosphatidylcholine transfer protein)
- PLA2G4A (phospholipase A2 group IVA)
- PLA2G4B (phospholipase A2 group IVB)
- CEPT1 (choline/ethanolamine phosphotransferase 1)
- LYPLA2 (lysophospholipase 2)
- ATP8A1 (ATPase phospholipid transporting 8A1)
- ATP11B (ATPase phospholipid transporting 11B (putative))
- ATP10B (ATPase phospholipid transporting 10B (putative))
- PLA2G12B (phospholipase A2 group XIIB)
- PLA2G4E (phospholipase A2 group IVE)
- PCYT1A (phosphate cytidylyltransferase 1A, choline)
- MOGAT2 (monoacylglycerol O-acyltransferase 2)
- SCGB1A1 (secretoglobin family 1A member 1)
- PLSCR3 (phospholipid scramblase 3)
- ATP10D (ATPase phospholipid transporting 10D (putative))
- PEBP1 (phosphatidylethanolamine binding protein 1)
- PLA2G1B (phospholipase A2 group IB)
- PLA2G5 (phospholipase A2 group V)
- PITPNB (phosphatidylinositol transfer protein beta)
- PLD4 (phospholipase D family member 4)
- PLA2G4D (phospholipase A2 group IVD)
- PLA2G4C (phospholipase A2 group IVC)
- ATP8B4 (ATPase phospholipid transporting 8B4 (putative))
- LRAT (lecithin retinol acyltransferase)
- PTDSS1 (phosphatidylserine synthase 1)
- PLCD3 (phospholipase C delta 3)
- SGMS1 (sphingomyelin synthase 1)
- PLA2G2C (phospholipase A2 group IIC)
- PITPNM1 (phosphatidylinositol transfer protein membrane associated 1)
- PLA2G2E (phospholipase A2 group IIE)
- PLA2G2F (phospholipase A2 group IIF)
- PITPNA (phosphatidylinositol transfer protein alpha)
- ATP8B3 (ATPase phospholipid transporting 8B3)
- LYPLA1 (lysophospholipase 1)
- ATP9A (ATPase phospholipid transporting 9A)
- PLSCR2 (phospholipid scramblase 2)
- ARFGAP1 (ARF GTPase activating protein 1)
- PLTP (phospholipid transfer protein)
